microRNA set: negative regulation of positive thymic T cell selection (GO:1902233)
Species: Mus musculus
Database: miEAA, GO Annotations indirect mature

microRNAs (13):
mmu-miR-10a-5p, mmu-miR-10b-5p, mmu-miR-1195, mmu-miR-290a-5p, mmu-miR-292a-5p, mmu-miR-3082-5p, mmu-miR-3089-5p, mmu-miR-339-5p, mmu-miR-467f, mmu-miR-665-3p, mmu-miR-669m-3p, mmu-miR-706, mmu-miR-804
